Factor: Ada2b (transcriptional Adaptor 2b) (part 2 of 2)
Species: Drosophila melanogaster
Database: GTRD 18.06
Method: at least one ChIP-seq meta-cluster of the factor in the promoter, -1000 to +100 bp from the transcription start site

Bound genes, continued:
lncRNA:CR43285, lncRNA:CR43604, lncRNA:CR43644, lncRNA:CR43650, lncRNA:CR43651, lncRNA:CR43654, lncRNA:CR43686, lncRNA:CR43719, lncRNA:CR43765, lncRNA:CR43801, lncRNA:CR43837, lncRNA:CR43900, lncRNA:CR43911, lncRNA:CR43958, lncRNA:CR43995, lncRNA:CR44056, lncRNA:CR44068, lncRNA:CR44092, lncRNA:CR44103, lncRNA:CR44127, lncRNA:CR44149, lncRNA:CR44172, lncRNA:CR44206, lncRNA:CR44209, lncRNA:CR44284,
lncRNA:CR44338, lncRNA:CR44415, lncRNA:CR44440, lncRNA:CR44441, lncRNA:CR44458, lncRNA:CR44503, lncRNA:CR44536, lncRNA:CR44539, lncRNA:CR44589, lncRNA:CR44662, lncRNA:CR44679, lncRNA:CR44712, lncRNA:CR44726, lncRNA:CR44727, lncRNA:CR44762, lncRNA:CR44763, lncRNA:CR44773, lncRNA:CR44805, lncRNA:CR44809, lncRNA:CR44814, lncRNA:CR44831, lncRNA:CR44867, lncRNA:CR44868, lncRNA:CR44895, lncRNA:CR44938,
lncRNA:CR44966, lncRNA:CR44986, lncRNA:CR44994, lncRNA:CR44997, lncRNA:CR44999, lncRNA:CR45018, lncRNA:CR45021, lncRNA:CR45181, lncRNA:CR45183, lncRNA:CR45187, lncRNA:CR45215, lncRNA:CR45221, lncRNA:CR45277, lncRNA:CR45297, lncRNA:CR45298, lncRNA:CR45321, lncRNA:CR45363, lncRNA:CR45438, lncRNA:CR45444, lncRNA:CR45463, lncRNA:CR45472, lncRNA:CR45530, lncRNA:CR45618, lncRNA:CR45632, lncRNA:CR45640,
lncRNA:CR45650, lncRNA:CR45662, lncRNA:CR45717, lncRNA:CR45805, lncRNA:CR45920, lncRNA:CR45937, lncRNA:CR45962, lncRNA:CR46006, lncRNA:CR46085, lncRNA:CR46257, lncRNA:CR46258, lncRNA:CR46268, lncRNA:Hsromega, lncRNA:marge, lncRNA:roX1, lncRNA:yar, Lnk, Lnpk, lobo, loco, lola, lost, LPCAT, Lpin, Lrch,
LRP1, Lrp4, Lrr47, Lsd-2, Lsm12a, LSm7, Ltn1, luna, LysB, LysRS, mad2, maf-S, Maf1, mago, mahj, mam, MAN1, Map205, MAPk-Ak2, Mapmodulin, mask, Mat1, mbc, MBD-R2, mbl,
Mbs, Mcm6, Mcm7, Mcr, Mct1, MCU, mdy, me31B, Med, MED10, MED15, MED19, MED21, MED25, MED26, MED31, MED4, MED6, Mef2, mEFTs, mEFTu1, Megf8, mei-217, mei-218, mei-S332,
mei-W68, Mekk1, Meltrin, Men-b, MESK2, Mettl2, Mettl3, mew, Mfap1, Mfe2, mfrn, MFS10, MFS14, MFS17, MFS3, Mgat2, Mgat4a, mgl, mGluR, Mhcl, Mi-2, mib1, Mical, MICU3, mIF2,
Miga, milt, mim, mip120, mir-14, mir-279, mir-303, mir-308, mir-3641, mir-3645, mir-4918, mir-4942, mir-4949, mir-4955, mir-4974, mir-4981, mir-8, mir-9380, mir-9384, mir-982, mir-995, mir-iab-8, Mitofilin, Mkk4, Mkp3,
Mlc-c, mld, mldr, Mlp84B, mlt, Mmp1, Mmp2, Mms19, mms4, mmy, mnb, MnM, Mnn1, Mnr, Mob4, Moca-cyp, mod(mdg4), modSP, Moe, Mondo, mor, Mp, Mpcp2, Mppe, Mps1,
MrgBP, Mrgn1, mri, mrj, Mrm2, Mrp4, mRpL1, mRpL10, mRpL11, mRpL13, mRpL16, mRpL2, mRpL22, mRpL3, mRpL33, mRpL34, mRpL35, mRpL47, mRpL48, mRpL53, mRpL9, mRpS11, mRpS16, mRpS17, mRpS6,
mRpS7, ms(3)K81, msb1l, msi, msk, msl-1, msn, Msp300, mspo, msps, Mst85C, mtd, MTF-1, mtgo, mthl1, mthl14, mthl15, mthl9, Mtmr6, Mtpalpha, mts, mtSSB, mub, muc, mud,
mura, mus101, mus201, mus301, mus304, Mvd, Mvk, Mvl, mxc, Myb, Mybbp1A, Myc, Myd88, myo, Myo31DF, Myo81F, MYPT-75D, mys, N, Naa80, Nacalpha, NaCP60E, Nadk1b, Nagk, nahoda,
nan, NANS, NaPi-III, Nasp, NAT1, Naus, Naxe, ncd, nclb, Ncoa6, ND-13A, ND-15, ND-20, ND-49, ND-ACP, ND-AGGG, ND-B18, ND-B8, ND-MLRQ, Ndc80, Ndf, Ndfip, Ndg, NdufV3, neb,
Neb-cGP, Nedd4, nej, Nelf-A, Nelf-E, Nemp, nemy, Neos, Nep1, Nepl8, nero, nes, net, NetA, NetB, Neto, neur, Nf-YA, Nf-YB, Nf-YC, NFAT, Nhe2, Nhe3, NHP2, NijB,
Nin, Nipped-A, Nipped-B, NK7.1, NKAIN, nkd, Nlg1, Nmda1, nmo, Nnp-1, noc, nocte, nod, noi, Non1, nonA, nonA-l, Nop10, nop5, Nop60B, Nopp140, nord, norpA, Nost, Not1,
Not10, Not3, Notum, Np, Npc1a, Npc2b, Nprl3, Nrg, Nrt, nrv1, nrv2, Ns1, Ns2, Ns3, NSD, Nse4, Nsf2, Nt5a, Ntf-2, Ntf-2r, NTPase, Nuak, Nubp2, Nubpl, NUCB1,
nudC, nudE, nuf, Nuf2, Nup154, Nup188, Nup205, Nup35, Nup37, Nup50, Nup93-1, Nup98-96, nvy, nxf4, oaf, Oatp30B, Oatp74D, obe, Obp99b, Ocrl, Oda, Ogdh, olf413, omd, ome,
opm, Or67b, Or71a, Or9a, Orai, orb2, Orc3, Orc4, Osi8, osp, otk2, ova, p120ctn, p23, p24-1, p47, P5cr-2, pAbp, Paip2, Pak, Pak3, Pal1, pan, PAN2, PAN3,
PAPLA1, Papst2, par-1, Past1, path, Pax, pbl, Pc, PCB, PCNA2, pcs, Pcyt1, PDCD-5, Pdcd4, Pde11, pdgy, Pdhb, Pdk, Pdk1, Pdp, pds5, Pdss2, PDZ-GEF, pea, peb,
Pect, pelo, Pep, Pepck1, pes, Pex3, Pfdn5, Pfrx, Pgant4, Pgant5, Pgi, Pgk, Pglym78, ph-d, ph-p, PH4alphaEFB, Phb2, Phf7, PhKgamma, pho, phtf, phyl, Pi3K21B, Pi3K68D, Pi4KIIalpha,
pico, pie, Piezo, Pif1, PIG-Wb, pigs, Pino, Pisd, pit, pita, Pits, pk, Pka-C1, pkaap, Pkc98E, Plc21C, Pldn, PlexA, PlexB, Pli, pll, Plod, Plp, plu, plum,
plx, PMCA, Pms2, PNPase, pnt, pnut, pod1, Pof, PolA1, PolA2, PolI, polo, PolQ, Polr1E, Polr2A, Polr2F, Polr2H, Polr3D, PolrMT, Pomp, Pop1, Pop2, Pop4, Pop5, porin,
POSH, Pp1-87B, Pp2A-29B, Ppa, Ppcdc, ppk29, Ppn, PpV, pr, prage, PRAS40, prd1, pre-mod(mdg4)-AA, pre-mod(mdg4)-AB, pre-mod(mdg4)-AD, pre-mod(mdg4)-AE, pre-mod(mdg4)-C, pre-mod(mdg4)-E, pre-mod(mdg4)-N, pre-mod(mdg4)-O, pre-mod(mdg4)-U, pre-mod(mdg4)-V, pre-mod(mdg4)-W, pre-mod(mdg4)-X, pre-mod(mdg4)-Y,
prel, Prestin, PRL-1, Prm, Proc-R, prod, promL, pros, Prosalpha3, Prosalpha5, Prosalpha6, Prosap, Prosbeta1, Prosbeta3, Prosbeta5, Prp19, Prp3, Prps, prtp, Prx5, ps, Psa, Psc, Psf2, Psi,
psq, pst, ptc, Pten, pths, Ptip, PTP-ER, Ptp10D, Ptp36E, Ptp69D, Ptp99A, Ptx1, puc, pum, Pur-alpha, Pus1, Pus10, put, Pvf2, Pvf3, Pvr, px, pxb, pyd, pzg,
QIL1, qm, r, r-l, r2d2, Rab1, Rab10, Rab11, Rab18, Rab2, Rab23, Rab26, Rab30, Rab35, Rab39, Rab3GAP1, Rab5, Rabex-5, RabGGTa, Rac2, Rack1, Rad23, Raf, Rala, RalGPS,
Ran, Ranbp16, Ranbp21, Rap2l, RapGAP1, raptor, ras, Ras64B, Ras85D, raskol, raw, Rb97D, Rbbp5, Rbfox1, Rbp6, Rca1, Rcc1, Rcd-1, Rcd1, Rcd5, rdgA, rdgBbeta, Rdh, rdog, rdx,
Reck, RecQ4, RecQ5, ReepA, REG, Reg-2, regucalcin, Rel, Remo, Reph, Reps, REPTOR, retm, RFeSP, Rfx, rg, Rgk1, Rgl, rgr, Rh4, Rh5, Rhau, rhea, rho-7, Rho1,
RhoBTB, RhoGAP18B, RhoGAP19D, RhoGAP54D, RhoGAP71E, RhoGAP93B, RhoGAPp190, RhoGEF3, RhoU, rib, Ric, ric8a, rictor, Rif1, rig, Rilpl, Rim2, RIOK2, Rip11, Ripalpha, rl, Rlb1, Rlip, RluA-1, Rme-8,
RN-tre, RNASEK, RNaseMRP:RNA, Rnf11, rnh1, Rnp4F, RnpS1, ro, robo1, robo2, Roc1a, Roc2, Roe1, roh, Rok, Rop, roq, Rox8, RpL10, RpL10Ab, RpL11, RpL12, RpL13A, RpL14, RpL15,
RpL17, RpL18, RpL19, RpL21, RpL22, RpL23, RpL23A, RpL24, RpL24-like, RpL26, RpL27, RpL27A, RpL28, RpL29, RpL3, RpL30, RpL31, RpL32, RpL34b, RpL35, RpL36, RpL36A, RpL37-1, RpL37A, RpL38,
RpL39, RpL4, RpL41, RpL5, RpL6, RpL7, RpL7A, RpL8, RpL9, RpLP0, RpLP1, RpLP2, Rpn1, Rpn10, Rpn13, Rpn6, Rpn8, Rpn9, Rpp20, rpr, RpS10a, RpS10b, RpS11, RpS13, RpS14a,
RpS14b, RpS15, RpS15Aa, RpS16, RpS17, RpS18, RpS19a, RpS2, RpS20, RpS21, RpS23, RpS24, RpS25, RpS26, RpS27, RpS27A, RpS28a, RpS28b, RpS29, RpS3, RpS30, RpS3A, RpS4, RpS5a, RpS6,
RpS7, RpS8, RpS9, Rpt2, Rpt4, Rpt6, Rrp42, Rrp45, Rrp47, Rrp5, Rsbp15, rst, rswl, Rtel1, Rtnl1, rtv, Rubicon, rump, rut, RYBP, S, SAK, salm, sals, Sam-S,
SamDC, sand, Sans, Sap-r, Sap130, Sar1, Sara, Sarm, sba, Sbds, Sbf, Sc2, scaf6, SCaMC, SCAR, scaRNA:MeU5-G38, SCCRO3, sced, scf, scra, scramb1, scrib, Scsalpha1, ScsbetaA, scyl,
Sdb, Sdc, SdhC, sdk, sdt, Sec10, Sec61alpha, Sec61beta, Sec61gamma, Sec63, Secp43, SecS, sei, SelG, SelR, Sema1a, Sema1b, Sema5c, Septin1, Septin4, Serinc, sesB, Sesn, Set1, Set2,
Setx, Sf3a1, Sf3b2, Sf3b3, sfl, Sfmbt, Sfp26Ad, Sfxn1-3, Sfxn2, Sgf29, sgg, sgl, sgll, Sgs3, Sgt, Sgt1, SH3PX1, Shab, shakB, Shal, Shc, shep, shg, shn, shot,
Shrm, shtd, sicily, sick, side, side-II, Sik3, simj, Sin3A, sina, Sirt1, Sirt2, Sirt4, Sirup, siz, SK, skd, SKIP, Skp2, SkpA, SkpB, sktl, sky, slbo, slgA,
Slh, sli, Slik, slim, Slip1, SLIRP2, Slmap, slmo, slow, sls, Slu7, slv, slx1, sm, smal, smash, SMC1, SMC2, SmD1, SmD3, SmE, smg, smo, smp-30, Sms,
Smyd4-3, Smyd4-4, sn, sncRNA:430t, SNF4Agamma, sno, Snoo, snoRNA:185, snoRNA:229, snoRNA:2R:9445205, snoRNA:2R:9445410, snoRNA:660, snoRNA:CG31191-a, snoRNA:Dek-a, snoRNA:hts-a, snoRNA:M, snoRNA:Me18S-A1576, snoRNA:Me18S-A425, snoRNA:Me18S-A469, snoRNA:Me18S-C1096, snoRNA:Me18S-C1366, snoRNA:Me18S-C1831, snoRNA:Me18S-C419, snoRNA:Me18S-G1620, snoRNA:Me28S-A1322,
snoRNA:Me28S-A1666a, snoRNA:Me28S-A2113, snoRNA:Me28S-A3407a, snoRNA:Me28S-A774a, snoRNA:Me28S-A774b, snoRNA:Me28S-A982a, snoRNA:Me28S-C3227a, snoRNA:Me28S-C3227b, snoRNA:Me28S-G2173, snoRNA:Me28S-G3081a, snoRNA:Me28S-G3253, snoRNA:Me28S-G3255a, snoRNA:Me28S-G980, snoRNA:Me28S-U1848, snoRNA:Me28S-U2134a, snoRNA:Me28S-U2134b, snoRNA:Me28S-U3344a, snoRNA:Or-aca2, snoRNA:Or-aca3, snoRNA:Or-aca4, snoRNA:Or-aca5, snoRNA:Or-CD11a, snoRNA:Or-CD11b, snoRNA:Or-CD11c, snoRNA:Or-CD8,
snoRNA:Psi18S-1086, snoRNA:Psi18S-1275, snoRNA:Psi18S-1295, snoRNA:Psi18S-1377a, snoRNA:Psi18S-176, snoRNA:Psi18S-920, snoRNA:Psi28S-1153, snoRNA:Psi28S-1175a, snoRNA:Psi28S-1232, snoRNA:Psi28S-2444, snoRNA:Psi28S-2562, snoRNA:Psi28S-2626, snoRNA:Psi28S-2648, snoRNA:Psi28S-2949, snoRNA:Psi28S-2996, snoRNA:Psi28S-3308, snoRNA:Psi28S-3327a, snoRNA:Psi28S-3342, snoRNA:U14:30Ea, snoRNA:U14:30Eb, snoRNA:U3:54Ab, snoRNA:U49:66Da, snoRNA:U49:66Db, Snp, snRNA:7SKa,
snRNA:U12, snRNA:U1:21D, snRNA:U1:95Ca, snRNA:U4:39B, snRNA:U5:63BC, snRNA:U6:96Ab, snRNA:U6:96Ac, snRNP-U1-70K, snRNP-U1-C, SNRPG, sns, Snx21, Snx27, Snx3, so, Sobp, Socs16D, Socs36E, sog, solo, Son, sordd1, Sos, sowah, Sox102F,
Sox14, SP1173, sp3, spag, Spag1, Spase22-23, Spc25, SpdS, Spec2, spen, Spf30, Spf45, spg, spi, spin, Spn, spn-B, Spn28Db, Spn77Bb, SPoCk, spoon, SppL, Spps, spri, Sps1,
Spt-I, Spt20, Spt7, sr, sra, Src64B, SREBP, Srg3, srl, Srp19, Srp54k, Srrm1, srw, Sry-delta, Ssadh, Ssdp, Ssl1, SsRbeta, sta, Stat92E, stc, step, stg, stil, Sting,
Stip1, stl, Stlk, stmA, Strip, Stt3B, stumps, sturkopf, stv, stwl, stx, sty, Su(dx), Su(fu), Su(Tpl), Su(var)2-HP2, Su(z)2, Sumo, Sur, Sur-8, sut1, Svil, svr, sw, Swip-1,
sxc, Sxl, Syb, Syn2, Syx13, Syx16, Syx17, Syx1A, Syx6, Syx7, T48, tacc, Taf1, TAF1B, TAF1C-like, Taf4, Taf6, Taf9, tai, Tailor, Tak1, tal-1A, tal-2A, tal-3A, tal-AA,
tank, tant, Tapdelta, tara, Task6, Tasp1, tay, Tbc1d15-17, TBPH, Tctp, Tdg, Tdrd3, tefu, Teh1, tej, Ten-a, Ten-m, Tep3, tex, TFAM, Tfb1, TfIIA-L, TfIIA-S, TfIIEalpha, TfIIS,
Tgi, tgo, THADA, tHMG1, Thor, Tig, Tim10, Tim17b, Tim17b1, Tim23, timeout, Tina-1, tinc, Tis11, tko, tkv, Tl, Tlk, Tm1, Tm2, TM9SF2, Tmem18, Tmep, Tmf, Tmhs,
Tmtc3, Tmx3, tna, Tob, toc, tok, Toll-6, Toll-7, Tollo, Top1, Top2, Top3beta, tous, Tpc1, Tpi, TpnC73F, Tpr2, Tpst, Traf4, TRAM, trbd, trbl, trc, Treh, Trf2,
Trf4-1, Trissin, Trl, Trmt112, Trmt6, trn, tRNA:Ala-AGC-2-11, tRNA:Ala-AGC-2-2, tRNA:Ala-AGC-2-3, tRNA:Ala-AGC-2-6, tRNA:Ala-AGC-2-7, tRNA:Ala-AGC-2-8, tRNA:Ala-CGC-1-1, tRNA:Ala-CGC-1-2, tRNA:Ala-CGC-1-3, tRNA:Ala-TGC-1-1, tRNA:Ala-TGC-2-1, tRNA:Arg-ACG-1-1, tRNA:Arg-ACG-1-10, tRNA:Arg-ACG-1-3, tRNA:Arg-ACG-1-4, tRNA:Arg-ACG-1-6, tRNA:Arg-ACG-1-7, tRNA:Arg-ACG-1-8, tRNA:Arg-ACG-1-9,
tRNA:Arg-CCT-1-2, tRNA:Arg-CCT-1-3, tRNA:Arg-TCG-2-1, tRNA:Arg-TCG-2-3, tRNA:Arg-TCG-2-4, tRNA:Arg-TCG-3-1, tRNA:Arg-TCG-3-4, tRNA:Arg-TCT-1-1, tRNA:Asn-GTT-1-1, tRNA:Asn-GTT-1-10, tRNA:Asn-GTT-1-2, tRNA:Asn-GTT-1-3, tRNA:Asn-GTT-1-4, tRNA:Asn-GTT-1-6, tRNA:Asn-GTT-1-7, tRNA:Asn-GTT-1-8, tRNA:Asp-GTC-1-2, tRNA:Asp-GTC-1-4, tRNA:Asp-GTC-1-5, tRNA:Asp-GTC-1-7, tRNA:Asp-GTC-1-9, tRNA:Asp-GTC-2-1, tRNA:Cys-GCA-1-3, tRNA:Cys-GCA-1-4, tRNA:Gln-CTG-2-2,
tRNA:Gln-CTG-2-3, tRNA:Gln-CTG-2-4, tRNA:Gln-CTG-2-5, tRNA:Gln-CTG-3-1, tRNA:Gln-TTG-1-2, tRNA:Gln-TTG-1-3, tRNA:Glu-CTC-1-1, tRNA:Glu-CTC-2-1, tRNA:Glu-CTC-2-2, tRNA:Glu-CTC-2-3, tRNA:Glu-CTC-3-8, tRNA:Glu-CTC-3-9, tRNA:Glu-CTC-5-1Psi, tRNA:Glu-TTC-1-1, tRNA:Glu-TTC-1-2, tRNA:Glu-TTC-1-4, tRNA:Glu-TTC-1-5, tRNA:Glu-TTC-1-6, tRNA:Gly-GCC-1-12, tRNA:Gly-GCC-1-13, tRNA:Gly-GCC-1-2, tRNA:Gly-GCC-1-5, tRNA:Gly-GCC-1-7, tRNA:Gly-GCC-1-9, tRNA:Gly-TCC-1-1,
tRNA:Gly-TCC-1-2, tRNA:Gly-TCC-1-3, tRNA:Gly-TCC-1-4, tRNA:Gly-TCC-2-2, tRNA:His-GTG-1-1, tRNA:His-GTG-1-2, tRNA:His-GTG-1-4, tRNA:His-GTG-2-1Psi, tRNA:Ile-AAT-1-1, tRNA:Ile-AAT-1-3, tRNA:Ile-AAT-1-4, tRNA:Ile-AAT-1-5, tRNA:Ile-AAT-1-6, tRNA:Ile-AAT-1-7, tRNA:Ile-AAT-1-8, tRNA:Ile-AAT-1-9, tRNA:Ile-TAT-1-1, tRNA:Ile-TAT-1-2, tRNA:iMet-CAT-1-1, tRNA:iMet-CAT-1-2, tRNA:iMet-CAT-1-4, tRNA:iMet-CAT-1-5, tRNA:Leu-AAG-1-3, tRNA:Leu-CAA-2-1, tRNA:Leu-CAG-1-2,
tRNA:Leu-CAG-1-5, tRNA:Leu-CAG-1-6, tRNA:Leu-TAG-1-1, tRNA:Leu-TAG-1-2, tRNA:Lys-CTT-1-11, tRNA:Lys-CTT-1-12, tRNA:Lys-CTT-1-13, tRNA:Lys-CTT-1-3, tRNA:Lys-CTT-1-4, tRNA:Lys-CTT-1-5, tRNA:Lys-CTT-2-1Psi, tRNA:Lys-TTT-2-1, tRNA:Met-CAT-1-1, tRNA:Met-CAT-2-1, tRNA:Phe-GAA-1-4, tRNA:Phe-GAA-1-5, tRNA:Pro-AGG-1-1, tRNA:Pro-AGG-1-3, tRNA:Pro-AGG-1-4, tRNA:Pro-CGG-2-3, tRNA:Pro-TGG-1-1, tRNA:Pro-TGG-1-2, tRNA:Ser-AGA-2-2, tRNA:Ser-AGA-2-4, tRNA:Ser-AGA-3-1,
tRNA:Ser-CGA-1-1, tRNA:Ser-CGA-1-2, tRNA:Ser-CGA-1-3, tRNA:Ser-CGA-1-4, tRNA:Ser-GCT-1-1, tRNA:Ser-GCT-2-4, tRNA:Ser-GCT-2-5, tRNA:Ser-TGA-1-1, tRNA:Ser-TGA-2-1, tRNA:Thr-AGT-1-4, tRNA:Thr-AGT-1-5, tRNA:Thr-AGT-1-6, tRNA:Thr-AGT-1-7, tRNA:Thr-CGT-1-2, tRNA:Thr-CGT-1-3, tRNA:Thr-TGT-2-1, tRNA:Thr-TGT-2-3, tRNA:Trp-CCA-2-2, tRNA:Trp-CCA-2-3, tRNA:Trp-CCA-2-4, tRNA:Trp-CCA-2-5, tRNA:Trp-CCA-2-6, tRNA:Tyr-GTA-1-4, tRNA:Tyr-GTA-1-5, tRNA:Tyr-GTA-1-6,
tRNA:Tyr-GTA-1-7, tRNA:Tyr-GTA-1-8, tRNA:Val-AAC-2-1, tRNA:Val-AAC-2-2, tRNA:Val-CAC-1-1, tRNA:Val-CAC-2-3, tRNA:Val-CAC-2-5, tRNA:Val-CAC-2-6, tRNA:Val-TAC-1-1, tRNA:Val-TAC-1-2, trol, Trp1, Trpm, TrpRS, trr, trx, Trx2, Try29F, Tsc1, Tsen34, Tsp39D, Tsp42Ea, Tsp42Ed, Tsp42Ee, Tsp42Ef,
Tsp42Eh, Tsp42Ei, Tsp86D, Tsp96F, tsr, Ttc7, Ttd14, ttk, ttm50, tub, tud, tun, Tusp, tutl, tw, twit, tx, tzn, U2af38, Uba1, Uba2, Uba5, Ubc2, Ubc6, UbcE2H,
UbcE2M, Ube4B, Ubi-p5E, Ubi-p63E, ubl, Ubr1, Ubr3, Uch-L5, Uck, Ucp4A, udd, Ufd1, Ufl1, Ugt303B2, Ugt316A1, Ugt36A1, Uhg1, Uhg2, Uhg4, Uhg5, Ulp1, unc, Unc-115a, unc-119, unc-5,
Unc-76, unk, Unr, upSET, UQCR-11, UQCR-14, UQCR-C2, UQCR-Q, ush, Usp1, Usp10, Usp15-31, Usp16-45, Usp2, Usp47, Usp5, Usp7, Utx, uzip, v, Vamp7, vap, vari, vas, Vav,
velo, Vha100-2, Vha16-1, Vha26, Vha55, VhaAC39-2, VhaAC45, VhaM9.7-a, VhaM9.7-b, viaf, vimar, Vinc, vlc, Vlet, vls, Vm32E, Vml, Vps11, Vps13, Vps16A, Vps20, Vps33B, Vps8, Vrp1, vsg,
Vsp37A, vtd, Vti1a, w, wac, wake, wap, waw, wb, Wbp2, wcy, wdb, wde, Wdfy2, Wdr24, Wdr33, Wdr62, Wdr92, wds, Wee1, wgn, whd, wkd, Wnk, Wnt4,
wrd, wts, wuho, wun, wun2, xit, Xrp1, yata, yem, Yeti, yki, Yod1, yps, yrt, Ythdc1, ytr, z, Zdhhc8, zf30C, zfh1, Zif, Zip102B, Zip89B, Zip99C, Ziz,
Zn72D, zormin, zpg, Zyx
